# PIP(18:2(9Z,12Z)/20:3(5Z,8Z,11Z))

Organism: Homo sapiens
Source: Harmonizome dataset HMDB Metabolites of Enzymes
Set type: metabolite
Association: protein-metabolite associations by manual literature curation
Measurement: association by literature curation

Genes (80):
- ACAP1 (ArfGAP with coiled-coil, ankyrin repeat and PH domains 1)
- ASAP1 (ArfGAP with SH3 domain, ankyrin repeat and PH domain 1)
- ATP10A (ATPase phospholipid transporting 10A (putative))
- ATP10B (ATPase phospholipid transporting 10B (putative))
- ATP10D (ATPase phospholipid transporting 10D (putative))
- ATP11A (ATPase phospholipid transporting 11A)
- ATP11B (ATPase phospholipid transporting 11B (putative))
- ATP11C (ATPase phospholipid transporting 11C (ATP11C blood group))
- ATP8A1 (ATPase phospholipid transporting 8A1)
- ATP8A2 (ATPase phospholipid transporting 8A2)
- ATP8B1 (ATPase phospholipid transporting 8B1)
- ATP8B2 (ATPase phospholipid transporting 8B2)
- ATP8B3 (ATPase phospholipid transporting 8B3)
- ATP8B4 (ATPase phospholipid transporting 8B4 (putative))
- ATP9A (ATPase phospholipid transporting 9A)
- CAVIN2 (caveolae associated protein 2)
- INPP5D (inositol polyphosphate-5-phosphatase D)
- INPPL1 (inositol polyphosphate phosphatase like 1)
- PIGA (phosphatidylinositol glycan anchor biosynthesis class A)
- PIGB (phosphatidylinositol glycan anchor biosynthesis class B)
- PIGC (phosphatidylinositol glycan anchor biosynthesis class C)
- PIGF (phosphatidylinositol glycan anchor biosynthesis class F)
- PIGG (phosphatidylinositol glycan anchor biosynthesis class G (EMM blood group))
- PIGH (phosphatidylinositol glycan anchor biosynthesis class H)
- PIGL (phosphatidylinositol glycan anchor biosynthesis class L)
- PIGM (phosphatidylinositol glycan anchor biosynthesis class M)
- PIGN (phosphatidylinositol glycan anchor biosynthesis class N)
- PIGO (phosphatidylinositol glycan anchor biosynthesis class O)
- PIGQ (phosphatidylinositol glycan anchor biosynthesis class Q)
- PIGS (phosphatidylinositol glycan anchor biosynthesis class S)
- PIGT (phosphatidylinositol glycan anchor biosynthesis class T)
- PIGU (phosphatidylinositol glycan anchor biosynthesis class U)
- PIGV (phosphatidylinositol glycan anchor biosynthesis class V)
- PIGW (phosphatidylinositol glycan anchor biosynthesis class W)
- PIGX (phosphatidylinositol glycan anchor biosynthesis class X)
- PIGY (phosphatidylinositol glycan anchor biosynthesis class Y)
- PIGZ (phosphatidylinositol glycan anchor biosynthesis class Z (Gwada blood group))
- PIK3C3 (phosphatidylinositol 3-kinase catalytic subunit type 3)
- PIK3CA (phosphatidylinositol-4,5-bisphosphate 3-kinase catalytic subunit alpha)
- PIK3CB (phosphatidylinositol-4,5-bisphosphate 3-kinase catalytic subunit beta)
- PIK3CD (phosphatidylinositol-4,5-bisphosphate 3-kinase catalytic subunit delta)
- PIK3CG (phosphatidylinositol-4,5-bisphosphate 3-kinase catalytic subunit gamma)
- PIP4P1 (phosphatidylinositol-4,5-bisphosphate 4-phosphatase 1)
- PIP4P2 (phosphatidylinositol-4,5-bisphosphate 4-phosphatase 2)
- PISD (phosphatidylserine decarboxylase)
- PITPNA (phosphatidylinositol transfer protein alpha)
- PITPNB (phosphatidylinositol transfer protein beta)
- PITPNC1 (phosphatidylinositol transfer protein cytoplasmic 1)
- PITPNM1 (phosphatidylinositol transfer protein membrane associated 1)
- PITPNM2 (phosphatidylinositol transfer protein membrane associated 2)
- PITPNM3 (PITPNM family member 3)
- PLA1A (phospholipase A1 member A)
- PLCB1 (phospholipase C beta 1)
- PLCB2 (phospholipase C beta 2)
- PLCB3 (phospholipase C beta 3)
- PLCB4 (phospholipase C beta 4)
- PLCD1 (phospholipase C delta 1)
- PLCD3 (phospholipase C delta 3)
- PLCD4 (phospholipase C delta 4)
- PLCE1 (phospholipase C epsilon 1)
- PLCG1 (phospholipase C gamma 1)
- PLCG2 (phospholipase C gamma 2)
- PLCH1 (phospholipase C eta 1)
- PLCH2 (phospholipase C eta 2)
- PLCXD1 (phosphatidylinositol specific phospholipase C X domain containing 1)
- PLCXD2 (phosphatidylinositol specific phospholipase C X domain containing 2)
- PLCXD3 (phosphatidylinositol specific phospholipase C X domain containing 3)
- PLCZ1 (phospholipase C zeta 1)
- PLEKHA8 (pleckstrin homology domain containing A8)
- PLSCR1 (phospholipid scramblase 1)
- PLSCR2 (phospholipid scramblase 2)
- PLSCR3 (phospholipid scramblase 3)
- PLSCR4 (phospholipid scramblase 4)
- PLSCR5 (phospholipid scramblase family member 5)
- PLTP (phospholipid transfer protein)
- PREX1 (phosphatidylinositol-3,4,5-trisphosphate dependent Rac exchange factor 1)
- PTDSS1 (phosphatidylserine synthase 1)
- PTDSS2 (phosphatidylserine synthase 2)
- PTEN (phosphatase and tensin homolog)
- TPTE2 (transmembrane phosphoinositide 3-phosphatase and tensin homolog 2)

Link: http://www.hmdb.ca/metabolites/HMDB09991
